PMC9538974-JCB 202111137 TableS3.xlsx-AD16 EX527 Up Genes GO BP-Unnamed 67
Homo sapiens, Enrichr library Rummagene signatures

Study: PMC9538974
Set type: gene sets mined from supplementary tables of open-access papers
Resource: https://rummagene.com/

Labelled up (18):
- NTN1 (netrin 1)
- GSK3B (glycogen synthase kinase 3 beta)
- CAD (carbamoyl-phosphate synthetase 2, aspartate transcarbamylase, and dihydroorotase)
- STX3 (syntaxin 3)
- C3 (complement C3)
- CAP1 (cyclase associated actin cytoskeleton regulatory protein 1)
- PALLD (palladin, cytoskeletal associated protein)
- LDLR (low density lipoprotein receptor)
- SUN2 (Sad1 and UNC84 domain containing 2)
- UTRN (utrophin)
- KIDINS220 (kinase D interacting substrate 220)
- ARID1B (AT-rich interaction domain 1B)
- TRIO (trio Rho guanine nucleotide exchange factor)
- MINK1 (misshapen like kinase 1)
- FN1 (fibronectin 1)
- PRKG1 (protein kinase cGMP-dependent 1)
- EPHB2 (EPH receptor B2)
- KDR (kinase insert domain receptor)
